Gene set: Lung V2 (HLCA)-ann Level 2-Airway Epithelium
Species: Homo sapiens
Database: Enrichr library Azimuth 2023
Set type: marker genes of a cell type
Resource: https://azimuth.hubmapconsortium.org/

Genes (9):
CYP4B1, TSPAN1, KRT19, KIF21A, TACSTD2, KRT8, IGFBP2, ELF3, GSTA1
